GO term: positive regulation of urothelial cell proliferation
Species: Macaca mulatta
Database: Gene Ontology annotations
Description: Any process that activates or increases the rate or extent of urothelial cell proliferation.
Identifier: GO:0050677
Synonyms: up regulation of urothelial cell proliferation; up-regulation of urothelial cell proliferation; upregulation of urothelial cell proliferation
Parent terms: is a regulation of urothelial cell proliferation; is a positive regulation of epithelial cell proliferation
Regulates: positively regulates urothelial cell proliferation
Aspect: biological process
Evidence codes: IEA electronic annotation

Genes annotated directly (1):
- FGF10 (fibroblast growth factor 10): involved in, IEA
